# terpenoid biosynthetic process

Organism: Aspergillus nidulans FGSC A4
Source: Gene Ontology annotations
Aspect: biological process
Evidence codes: IEA electronic annotation

The chemical reactions and pathways resulting in the formation of terpenoids, any member of a class of compounds characterized by an isoprenoid chemical structure.

Genes annotated directly: involved in, IEA (28):
ANIA_01592 ANIA_01594 ANIA_01595 ANIA_01596 ANIA_01597 ANIA_01598 ANIA_03252 ANIA_08142 ANIA_09250 ANIA_09254 ANIA_09314 ANIA_11214 ausA ausB ausC ausD ausE ausF ausG ausH ausI ausK ausL ausM ausN
ausR ausS ausX

Further genes annotated to more specific terms (7):
ANIA_09189 ANIA_08249 erg20 idi1 ANIA_11065 ANIA_10340 ANIA_11234

Identifier: GO:0016114
Synonyms: terpenoid anabolism; terpenoid biosynthesis; terpenoid formation; terpenoid synthesis
Parent terms: is a terpenoid metabolic process; is a isoprenoid biosynthetic process
Child terms with annotated genes: diterpenoid biosynthetic process (3); triterpenoid biosynthetic process (3); trans, trans-farnesyl diphosphate biosynthetic process (3); dolichol phosphate mannose biosynthetic process (1)
